Disease: Epilepsy
Species: Homo sapiens
Database: Comparative Toxicogenomics Database
Identifier: MESH:D004827

Marker or mechanism genes (76):
- UBE3A (ubiquitin protein ligase E3A): PMID 15878204
- GFAP (glial fibrillary acidic protein): PMID 21177194
- ASXL3 (ASXL transcriptional regulator 3): PMID 29942082
- L2HGDH (L-2-hydroxyglutarate dehydrogenase): PMID 15385440
- CNTNAP2 (contactin associated protein 2): PMID 20502679, 21962519
- GABRB2 (gamma-aminobutyric acid type A receptor subunit beta2): PMID 29942082
- CHRM1 (cholinergic receptor muscarinic 1): PMID 18333967
- CDKL5 (cyclin dependent kinase like 5): PMID 29942082
- ABCB1 (ATP binding cassette subfamily B member 1): PMID 19570321, 8001500
- P2RX4 (purinergic receptor P2X 4): PMID 12941474
- HCN1 (hyperpolarization activated cyclic nucleotide gated potassium channel 1): PMID 12890777
- SMC1A (structural maintenance of chromosomes 1A): PMID 29942082
- RAB39B (RAB39B, member RAS oncogene family): PMID 20159109
- DDX3X (DEAD-box helicase 3 X-linked): PMID 29942082
- SCN1A (sodium voltage-gated channel alpha subunit 1): PMID 15805193, 19694741, 23708187, 29942082
- CERT1 (ceramide transporter 1): PMID 29942082
- CHD2 (chromodomain helicase DNA binding protein 2): PMID 23708187, 29942082
- ARID1B (AT-rich interaction domain 1B): PMID 29942082
- GNAO1 (G protein subunit alpha o1): PMID 29942082
- SCN8A (sodium voltage-gated channel alpha subunit 8): PMID 23708187, 29942082
- POLG (DNA polymerase gamma, catalytic subunit): PMID 18716558
- VDAC2 (voltage dependent anion channel 2): PMID 17893921
- DNM1 (dynamin 1): PMID 29942082
- SNAP25 (synaptosome associated protein 25): PMID 29942082
- SLC12A5 (solute carrier family 12 member 5): PMID 12000122, 18550034
- PURA (purine rich element binding protein A): PMID 29942082
- OPRM1 (opioid receptor mu 1): PMID 2415332
- FOS (Fos proto-oncogene, AP-1 transcription factor subunit): PMID 15973680
- GPX1 (glutathione peroxidase 1): PMID 19499324
- P2RX2 (purinergic receptor P2X 2): PMID 12941474
- SLC1A2 (solute carrier family 1 member 2): PMID 19853022
- TXNRD1 (thioredoxin reductase 1): PMID 19499324
- PCDH19 (protocadherin 19): PMID 18469813
- SELENOW (selenoprotein W): PMID 19499324
- STX1B (syntaxin 1B): PMID 25362483
- ERN1 (endoplasmic reticulum to nucleus signaling 1): PMID 19558813
- OPRD1 (opioid receptor delta 1): PMID 2415332
- FLNA (filamin A): PMID 11914408
- DYRK1A (dual specificity tyrosine phosphorylation regulated kinase 1A): PMID 29942082
- EEF1A2 (eukaryotic translation elongation factor 1 alpha 2): PMID 29942082
- SYNGAP1 (synaptic Ras GTPase activating protein 1): PMID 23708187, 29942082
- SPARCL1 (SPARC like 1): PMID 18488994
- SLC1A1 (solute carrier family 1 member 1): PMID 12151515
- NEXMIF (neurite extension and migration factor): PMID 29942082
- KCNAB2 (potassium voltage-gated channel subfamily A regulatory beta subunit 2): PMID 11580756
- MECP2 (methyl-CpG binding protein 2): PMID 29942082
- STAMBP (STAM binding protein): PMID 23542699
- TGFB1 (transforming growth factor beta 1): PMID 29483653
- TSC2 (TSC complex subunit 2): PMID 21062901
- CHRM2 (cholinergic receptor muscarinic 2): PMID 18333967
- BDNF (brain derived neurotrophic factor): PMID 15282290
- GRM1 (glutamate metabotropic receptor 1): PMID 19853022
- FOLR1 (folate receptor alpha): PMID 19732866
- KCNQ2 (potassium voltage-gated channel subfamily Q member 2): PMID 16464983, 29942082
- GRIN2B (glutamate ionotropic receptor NMDA type subunit 2B): PMID 16407536, 29942082
- FOXG1 (forkhead box G1): PMID 29942082
- VDAC1 (voltage dependent anion channel 1): PMID 17893921
- KCNH1 (potassium voltage-gated channel subfamily H member 1): PMID 25420144, 29942082
- AUTS2 (activator of transcription and developmental regulator AUTS2): PMID 20502679
- FOSB (FosB proto-oncogene, AP-1 transcription factor subunit): PMID 16391389
- HNRNPU (heterogeneous nuclear ribonucleoprotein U): PMID 29942082
- ALB (albumin): PMID 15356194, 17121744
- GRIN2A (glutamate ionotropic receptor NMDA type subunit 2A): PMID 20890276, 23933818
- TSC1 (TSC complex subunit 1): PMID 12112044, 21062901
- ALG13 (ALG13 UDP-N-acetylglucosaminyltransferase subunit): PMID 29942082
- GABRB3 (gamma-aminobutyric acid type A receptor subunit beta3): PMID 15878204, 29942082
- ANKRD11 (ankyrin repeat domain 11): PMID 29942082
- STXBP1 (syntaxin binding protein 1): PMID 29942082
- IQSEC2 (IQ motif and Sec7 domain ArfGEF 2): PMID 29942082
- SLC12A2 (solute carrier family 12 member 2): PMID 18550034
- SLC6A1 (solute carrier family 6 member 1): PMID 29942082
- MEF2C (myocyte enhancer factor 2C): PMID 20412115, 29942082
- WDR45 (WD repeat domain 45): PMID 29942082
- SCN2A (sodium voltage-gated channel alpha subunit 2): PMID 16464983, 23708187, 29942082
- SLC1A3 (solute carrier family 1 member 3): PMID 19853022
- SLCO1A5: PMID 19570321

Therapeutic target genes (7):
- NPY2R (neuropeptide Y receptor Y2): PMID 8868293
- NPY (neuropeptide Y): PMID 20064661, 8868293
- ADRA2A (adrenoceptor alpha 2A): PMID 17341653
- ILK (integrin linked kinase): PMID 20064661
- SLC4A10 (solute carrier family 4 member 10): PMID 18165320
- AKT1 (AKT serine/threonine kinase 1): PMID 20064661
- POMC (proopiomelanocortin): PMID 20708863
